Organism: Danio rerio
Source: ZFIN single-gene phenotypes, by affected structure or process
Aspect: biological process

Genes whose perturbation gives this phenotype (4):
- ftr82 (finTRIM family, member 82): (disrupted) la116Tg + MO2-ftr82 ZDB-PUB-170119-3
- jam3b (junctional adhesion molecule 3b): (decreased rate) jam3b<sa37>; y1Tg ZDB-PUB-191220-3
- s1pr1 (sphingosine-1-phosphate receptor 1): (delayed) y1Tg + MO2-s1pr1 ZDB-PUB-120907-16
- tal1 (T-cell acute lymphocytic leukemia 1): (disrupted) tal1<t21384/t21384> (TU) ZDB-PUB-070828-1

Further genes annotated to more specific terms (28):
- adgrg6 (adhesion G protein-coupled receptor G6)
- mib1 (MIB E3 ubiquitin protein ligase 1)
- plekhg5a (pleckstrin homology domain containing, family G (with RhoGef domain) member 5a)
- cxcr4a (C-X-C motif chemokine receptor 4a)
- mir126a (microRNA 126a)
- nrarpa (NOTCH regulated ankyrin repeat protein a)
- acvrl1 (activin A receptor like type 1)
- cald1b (caldesmon 1b)
- egfl7 (EGF like domain multiple 7)
- ccbe1 (collagen and calcium binding EGF domains 1)
- amot (angiomotin)
- mcamb (melanoma cell adhesion molecule b)
- nostrin (nitric oxide synthase trafficking)
- ntn1a (netrin 1a)
- svep1 (sushi, von Willebrand factor type A, EGF and pentraxin domain containing 1)
- thsd7aa (thrombospondin, type I, domain containing 7Aa)
- cxcl12b (C-X-C motif chemokine ligand 12b)
- rab13 (RAB13, member RAS oncogene family)
- flt4 (fms related receptor tyrosine kinase 4)
- nrarpb (NOTCH regulated ankyrin repeat protein b)
- dll4 (delta like canonical Notch ligand 4)
- zap70 (zeta chain of T cell receptor associated protein kinase 70)
- plekhg5b (pleckstrin homology domain containing, family G (with RhoGef domain) member 5b)
- ppp1cab (protein phosphatase 1, catalytic subunit, alpha isozyme b)
- mafba (MAF bZIP transcription factor Ba)
- ppp4ca (protein phosphatase 4, catalytic subunit a)
- ppp1cc (protein phosphatase 1, catalytic subunit, gamma isozyme)
- syk (spleen tyrosine kinase)

Phenotype: endothelial cell migration
The orderly movement of an endothelial cell into the extracellular matrix to form an endothelium.
Identifier: GO:0043542
Parent terms: is a cell migration
Child terms with annotated genes: blood vessel endothelial cell migration (27); lymphatic endothelial cell migration (2)
